Compound: EGFR inhibitor 57
Species: Homo sapiens
Database: Probes & Drugs

Targets (5):
- ADORA3 (adenosine A3 receptor): biochemical pActivity 6.7
- CHRM2 (cholinergic receptor muscarinic 2): biochemical pActivity 5.75
- DRD2 (dopamine receptor D2): biochemical pActivity 6.0
- EGFR (epidermal growth factor receptor): inhibitor; biochemical pActivity 8.2; cellular pActivity 7.75
- NR3C1 (nuclear receptor subfamily 3 group C member 1): biochemical pActivity 5.5
